homocystinuria-megaloblastic anemia cblE type
Mus musculus, Alliance of Genome Resources disease annotations

An amino acid metabolic disorder characterized by failure of cells to incorporate methyltetrahydrofolate into methionine and somewhat variable features that include delayed psychomotor development, hypotonia, megaloblastic anemia, homocystinuria, and hypomethioninemia that has material basis in homozygous or compound heterozygous mutation in the MTRR gene on chromosome 5p15.31.

Identifier: DOID:0112255
Synonyms: functional methionine synthase deficiency type cblE; HMAE; HOMOCYSTINURIA-MEGALOBLASTIC ANEMIA, cblE COMPLEMENTATION TYPE; homocystinuria-megaloblastic anemia due to defect in cobalamin metabolism, cblE complementation type; Methylcobalamin Deficiency, CblE Type; Vitamin B12-Responsive Homocystinuria, CblE Type
Parent terms: is a autosomal recessive disease; is a Homocystinuria-Megaloblastic Anemia
Evidence codes: IEA electronic annotation

Associated genes (1):
- Mtrr (5-methyltetrahydrofolate-homocysteine methyltransferase reductase): implicated via orthology, IEA based on MTRR (Hsa)
